Organism: Homo sapiens
Source: GeneSigDB
Tissue: Skin
Study organism: Human
Platform: affy_U133A
Source paper: PMID 15744745, Table2b1

Genes (65):
TACSTD2, WDR46, TLE4, KDM6A, BMP2K, ATR, MEST, SCD, NFATC3, NXPE3, ID3, NRG1, MYL9, G6PD, FBN2, HSPA2, WDR77, RBM5, UBAP2L, FZD2, TPM1, KLC1, C11orf71, JAG1, RTL10,
LDLR, GPC1, CXCL5, PAPSS2, TOP3B, PDE4B, ITGA4, OGT, SMYD5, CHN1, DTD1, NOL6, RBM14, H3C10, IDE, TIMP2, GCLM, CDC42BPA, LSS, H2BC9, LAPTM4B, CPA4, ALDH3A2, ACTN4, ZSCAN32,
KCTD12, GTF3C1, CALD1, SLC25A14, SLITRK5, VCP, ERG28, SLC60A2, RHOBTB3, FGF2, TAGLN, SRSF1, NQO1, CDC42BPB, DCN

Signature: Skin_Ghosh05_74genes
TABLE 2. Modulation of gene expression in NA8 cells cultured in MCTS  as compared to standard monolayers; Genes downregulated in MCTS as compared to monolayer NA8 cells NA8 cells were cultured in MCTS (3D) or in 2D monolayers for 3 days. Total cellular RNA was reverse transcribed  labeled  and hybridized to oligonucleotide chips. Only genes displaying a greater than or equal to threefold up- or downregulation (fold change) in either culture conditions are reported. Statistical significance (P<0.05) refers to data obtained from duplicate readings of two distinct hybridization assays.
